L-histidine transmembrane import into vacuole
Candida parapsilosis CDC317, Gene Ontology annotations

The directed movement of L-histidine into the vacuole across the vacuolar membrane.

Identifier: GO:0090513
Parent terms: is a basic amino acid transmembrane import into vacuole; is a L-histidine transmembrane transport; is a L-histidine transport
Aspect: biological process
Evidence codes: IEA electronic annotation

Genes annotated directly (1):
- CPAR2_808640 (uncharacterized protein): acts upstream of or within, IEA
